Organism: Bos taurus
Source: Gene Ontology annotations
Aspect: biological process
Evidence codes: IBA biological aspect of ancestor; IEA electronic annotation

Genes annotated directly (1):
- GP5 (glycoprotein V platelet): involved in, IBA; IEA

Genes annotated directly: involved in, IEA (6):
- E1B863
- GP1BA (glycoprotein Ib platelet subunit alpha)
- GP9 (glycoprotein IX platelet)
- PLEK (pleckstrin)
- SELP (selectin P)
- SVEP1 (sushi, von Willebrand factor type A, EGF and pentraxin domain containing 1)

GO term: positive regulation of platelet activation
Any process that increases the rate or frequency of platelet activation. Platelet activation is a series of progressive, overlapping events triggered by exposure of the platelets to subendothelial tissue.
Identifier: GO:0010572
Parent terms: is a regulation of platelet activation; is a positive regulation of cell activation
Regulates: positively regulates platelet activation
